Organism: Homo sapiens
Source: miEAA, NPInter mature

microRNAs (1):
- hsa-miR-375-3p

microRNA set: KIF4A
